Organism: Danio rerio
Source: FishEnrichr library GO Biological Process 2018
Set type: genes annotated to a Gene Ontology biological process

Genes (16):
hs6st1a, hs2st1a, hs6st3a, csgalnact1a, ext1c, b3gat3, hs6st2, ext1b, hs6st1b, ext2, csgalnact2, hs6st3b, ext1a, extl3, uxs1, hs2st1b

Set: heparan sulfate proteoglycan biosynthetic process (GO:0015012)
